dysbindin
Homo sapiens, Harmonizome dataset GeneRIF Biological Term Annotations

Set type: biological term
Association: gene-biological term associations from literature-supported statements describing functions of genes
Measurement: association by literature curation

Genes (7):
- DAO (D-amino acid oxidase)
- TRIM32 (tripartite motif containing 32)
- DTNBP1 (dystrobrevin binding protein 1)
- DBNDD1 (dysbindin domain containing 1)
- MECP2 (methyl-CpG binding protein 2)
- BLOC1S6 (biogenesis of lysosomal organelles complex 1 subunit 6)
- DTNB (dystrobrevin beta)
